CA3
Caenorhabditis elegans, WormBase anatomy annotations

Male specific cell, not reconstructed

Identifier: WBbt:0003807
Parent terms: is a serotonergic neuron; is a CA neuron

Genes expressed here (4):
- cho-1 (High-affinity choline transporter 1): WBPaper00049020
- gpa-15 (Guanine nucleotide-binding protein alpha-15 subunit): uncertain, WBPaper00003465
- unc-17 (Vesicular acetylcholine transporter unc-17): WBPaper00049020
- ida-1 (Receptor-type tyrosine-protein phosphatase-like ida-1): WBPaper00004433
